Organism: Homo sapiens
Source: miEAA, NPInter mature

microRNAs (4):
hsa-miR-379-3p, hsa-miR-30d-3p, hsa-miR-30e-3p, hsa-miR-30b-3p

microRNA set: RWDD1
